GO term: calcium export from the mitochondrion
Species: Xenopus laevis
Database: Gene Ontology annotations
Description: A process in which a calcium ion (Ca2+) is transported out of the mitochondrial matrix, and into the cytosol.
Identifier: GO:0099093
Synonyms: calcium ion transmembrane export from mitochondrion; mitochondrial calcium release
Parent terms: is a mitochondrial calcium ion transmembrane transport; is a release of sequestered calcium ion into cytosol
Aspect: biological process
Evidence codes: IEA electronic annotation

Genes annotated directly (2):
- letm1.L (leucine zipper-EF-hand containing transmembrane protein 1 L homeolog): acts upstream of or within, IEA
- letm1.S (leucine zipper-EF-hand containing transmembrane protein 1 S homeolog): acts upstream of or within, IEA
